# DDX19B

Organism: Homo sapiens
Source: Enrichr library BioPlex 2017
Set type: proteins that physically interact with the named protein or belong to its complex
Resource: http://bioplex.hms.harvard.edu/

Genes (73):
CD79A, HAL, SERPINB2, IVL, NDRG2, TGM1, FGG, APOBEC3A, CAPG, LGALS1, MVP, GM2A, ALPI, EVPL, IGLL5, PKM, AKR1B10, IGHG2, NARS1, ALOX15, H1-5, S100A9, DDX19A, TRIM25, SERPINA3,
GSDMA, HMOX1, HP, SERPINA1, ORM1, TRIM29, ANXA8, LGALS7B, SERPINB3, LCP1, RAB2B, PSME1, SERPINB7, PLEC, LTF, LOC100510688, CRABP2, TREX2, ANXA1, RNASE7, LCN2, SERPINB4, TYMP, CFB, CALML5,
ENSA, SULT2B1, IGKC, CTSV, POF1B, SERPINB5, IL36RN, C3, IGHG1, CCM2, LAMP2, APOA1, FGB, PPL, STAT3, SERPINB1, HLA-DRA, LGALS7, CALML3, TF, EPPK1, FGA, FCGBP
